glucose-6-phosphatase activity
Sus scrofa, Gene Ontology annotations

Catalysis of the reaction: D-glucopyranose 6-phosphate + H2O = D-glucose + phosphate. D-glucopyranose is also known as D-glucose 6-phosphate.

Identifier: GO:0004346
Parent terms: is a sugar-terminal-phosphatase activity
Aspect: molecular function
Evidence codes: IBA biological aspect of ancestor; IEA electronic annotation; ISS sequence or structural similarity

Genes annotated directly (5):
- G6PC3 (glucose-6-phosphatase catalytic subunit 3): enables, IEA; IBA
- G6PC1 (glucose-6-phosphatase catalytic subunit 1): enables, IEA
- IMPA2 (inositol monophosphatase 2): enables, IEA
- G6PC2 (glucose-6-phosphatase catalytic subunit 2): enables, IEA; IBA
- IMPA1 (inositol monophosphatase 1): enables, IEA; ISS
